Organism: Homo sapiens
Source: Human Phenotype Ontology gene annotations

Genes with this phenotype in their diseases (10):
- ALG11 (ALG11 alpha-1,2-mannosyltransferase): ALG11-CDG (ORPHA:280071, occasional)
- ZFHX2 (zinc finger homeobox 2): indifference to pain, congenital, autosomal dominant (OMIM:147430, 6/6)
- KIF1A (kinesin family member 1A): neuropathy, hereditary sensory and autonomic, type 2A (OMIM:201300)
- NTRK1 (neurotrophic receptor tyrosine kinase 1): Hereditary sensory and autonomic neuropathy type 4 (ORPHA:642, occasional)
- SCN9A (sodium voltage-gated channel alpha subunit 9): neuropathy, hereditary sensory and autonomic, type 2A (OMIM:201300)
- CLTCL1 (clathrin heavy chain like 1): Congenital insensitivity to pain with severe intellectual disability (ORPHA:453510, frequent)
- LIFR (LIF receptor subunit alpha): Stüve-Wiedemann syndrome (ORPHA:3206, occasional)
- RETREG1 (reticulophagy regulator 1): neuropathy, hereditary sensory and autonomic, type 2A (OMIM:201300)
- ELP1 (elongator acetyltransferase complex subunit 1): Riley-Day syndrome (OMIM:223900)
- WNK1 (WNK lysine deficient protein kinase 1): neuropathy, hereditary sensory and autonomic, type 2A (OMIM:201300)

Phenotype: Decreased corneal reflex
An abnormally reduced response to stimulation of the cornea (by touch, foreign body, blowing air). The corneal reflex (also known as the blink reflex, normally results in an involuntary blinking of the eyelids.
Identifier: HP:0008000
Synonyms: Decreased blink reflex; Reduced corneal reflex
Parent terms: is a Abnormal corneal reflex
